Set: TBC1D17
Species: Homo sapiens
Database: Harmonizome dataset Pathway Commons Protein-Protein Interactions
Description: TBC1 domain family, member 17.  (NCBI Entrez Gene Database, 79735)
Link: http://www.ncbi.nlm.nih.gov/gene/79735
Set type: interacting protein
Association: protein-protein associations from low-throughput or high-throughput protein-protein interaction data
Measurement: association by data aggregation

Genes (488):
GOPC, CLTA, KIF5B, EXOC7, SMC1A, SGK3, ARL6IP1, OSBPL11, PLEKHF2, SMC3, LAMP1, STAT5A, SCAMP2, MVP, RAB18, STK38, FGD4, SH3GLB1, EHD4, GOLPH3, ERGIC1, SMAD2, RAB1A, DYNC1LI1, EXOC1,
SCAMP4, GBF1, SEPTIN10, SEPTIN2, CLPB, WLS, TBC1D4, TNFAIP8, CUL2, ARAF, BLOC1S4, ANXA9, CORO1B, SH2D3A, RHEB, MAP1LC3A, PTPN6, EXOC5, ARFRP1, SCAMP3, PACSIN2, STEAP3, ARHGEF2, LAMTOR3, CDC42SE2,
CDK5, NF2, RANGAP1, EXOC6, LYN, HOOK1, SYNJ2BP, SNX3, GM2A, PPP1CA, RPS6KA1, TJP2, NCSTN, CISD2, EXOC4, GAPVD1, GABARAPL1, CLN5, STXBP2, SDF4, PRKAR2A, CLASP2, CALM1, AGK, PTPN1,
GOSR1, STX17, LAMP2, RAC1, ATR, VASP, NIBAN2, RPS6KA5, RIN1, RUFY1, RRAS, NUDC, EXOC3, SEPTIN9, NEK9, ATP6V1D, AP3B1, PDS5A, RANBP1, CDC42, PARVA, VRK1, SEC22B, FBL, SNX12,
MCM2, EXPH5, EPHB2, SNX27, MAPK1, RAP1GDS1, SCYL1, SYK, DYNLRB1, ARHGEF26, PITPNA, TGFBRAP1, YIF1A, GBA1, XPO7, VAC14, MOB1B, SH3GLB2, GOLGA7, BLOC1S1, GPS1, LANCL1, ATP6V1E1, SHD, VPS18,
LEMD3, RRAS2, VPS16, VTA1, KLC4, RAB9A, ZRANB2, AP3M1, SNX4, PHLDA2, SNX9, SEC61G, CHP1, TAP2, NAGLU, DYNC1I2, PRKDC, RHOT1, VPS36, SLC1A5, PDS5B, AP1S1, ERBIN, PTPN9, GOLPH3L,
VPS33A, EXOC2, HIP1, HAX1, IST1, PPP2R2A, ASCC2, SELENBP1, DCTN2, YKT6, VPS28, RBX1, STAT5B, SNX15, TAOK3, SNX8, CPLX1, SNX7, CHMP6, OXSR1, FIG4, TMED1, GNA11, PMF1, CIB1,
PCYOX1, FGD3, VPS29, NAPG, NEDD1, ARFGEF2, STX4, SMC4, TAP1, RAB21, SNX5, PCTP, STARD7, REPS1, RAB20, VPS37B, TELO2, FLII, TBC1D1, TXLNA, ZFPL1, LRBA, ATG3, COG4, MAPKAPK2,
DYNC1LI2, MYOF, UBC, FERMT1, SNX1, ARF6, CCT5, TBC1D15, MAPK14, RAB25, RAB1B, KLC1, MAP2K2, SNTB2, ANKFY1, GTF3C1, KHDRBS1, HAUS3, MYO6, RAB3GAP2, SNAP23, GOLIM4, UNC93B1, GDI2, COPB1,
RAB8A, GSK3B, STK39, GRTP1, RAP1A, GALC, ACSF2, USP9X, ANXA6, TBC1D10B, OSBP, PSAP, LGR4, VAPB, SEPTIN8, MVB12A, VPS33B, FNBP1L, TAGLN2, RAB7A, ATP6V1A, GNAQ, EHD1, OSBPL3, AP3D1,
ARAP3, SNAPIN, TTI1, NCAPG, RIC8A, STX18, MON2, NIPSNAP1, CUX1, CDC42BPB, LIN7C, DOCK1, VPS52, RB1, KLC2, SPC25, AP2A1, EGFR, USE1, PTK2B, ACAP2, SNAP29, SIGMAR1, ECSIT, STAT1,
TRAPPC4, MAP1S, NF1, SEC31A, HGS, LSG1, CASK, DUSP3, DNM1L, SKP1, TSC1, RPS6KA4, COPE, CSNK1D, ARL8B, SEC61A1, SCARB2, APPL2, GPRC5A, HIP1R, MAP1LC3B, RHOF, RAB5C, ARCN1, NAPA,
NAAA, RHOA, DYNLL1, PGAM5, RABL2A, RHOG, USO1, RAP2B, ERBB3, MAP2K4, CDIPT, VAMP3, ARHGEF1, VPS11, MOSPD2, RPS6KA3, PPM1B, RAB2A, CDKN2D, SNX14, PLIN3, ITPK1, TLN1, AP3S1, SMAD4,
CTSA, SCFD2, WASH2P, NKIRAS2, PTK2, WDFY1, RMND1, SH3GL2, AP2M1, KIF11, SEPTIN7, IRF9, ABI1, WDFY3, BLOC1S2, DGKQ, NEK6, RAB13, STOML2, PDCD4, XPOT, ATP6V1B2, PIK3R1, ZW10, STX3,
ARHGAP8, TNK1, TRIM28, EXOC8, DOP1B, KNTC1, PICK1, CLCN7, MAD2L1, MAP2K3, RAB35, ADRM1, HNF4A, CDK1, CDK11A, ATP6V1H, RALA, BIN1, SNF8, ELMO3, STXBP3, PRKAA1, STX5, MAPK13, ATP6V0C,
PPP2R1B, MTOR, TAOK1, ARHGAP1, SH3BP1, COPB2, GADD45GIP1, STAT6, BCAP31, STAT3, VPS51, DTNBP1, ARFGEF1, XPO4, PITPNM1, PIK3R4, VPS35, RINT1, ARHGAP17, TUBGCP2, NRAS, HLA-B, SACM1L, PLEKHA1, SCAMP1,
VPS26A, SEPTIN11, MAPK8, NSF, COG5, AP2A2, OPTN, ATP6V1C2, RAB5A, RAB43, OSBPL8, TRAPPC3, EPB41L2, TSG101, HAUS1, STAM, RSU1, ARHGEF10L, PDZD8, VPS39, ARL5A, PPT1, PSEN1, ILK, COG3,
DOCK5, STX12, HOOK2, CALCOCO1, PRKAG1, ROCK1, CDC42BPG, HTT, PRKAB1, CDC23, DIAPH1, NEU1, PLEK2, JAK1, ANAPC7, CALR, SNX13, AP2B1, SFT2D2, GOLT1B, VAPA, VPS25, ABR, SLC30A9, BNIP1,
ARL2, VPS45, TTC19, TBC1D9B, SEC61B, RALB, SNX2, TM9SF1, PTP4A1, ARHGAP18, MAPK3, COPZ1, GTPBP1, WASHC4, TRAPPC5, CHEK1, ZWILCH, SNX6, WASHC5, GOSR2, CKAP5, SEL1L, ERGIC2, PLA2G4A, BAIAP2,
EPB41L5, RAB5B, ERLIN2, SNX17, DHX29, STX7, ARL15, CSNK2A2, TAX1BP1, CAB39, RHOT2, URGCP, PHLDA3
